Organism: Caenorhabditis elegans
Source: WormEnrichr library PPI Hubs BioGRID 2018
Set type: interaction partners of the named gene

Genes (10):
F39H12.1 inso-1 meg-2 nhr-111 rpi-1 siah-1 swsn-1 T06G6.3 T11B7.1 ZK1128.7

Gene list: let-413
